Organism: Homo sapiens
Source: Harmonizome dataset GeneSigDB Published Gene Signatures
Set type: PubMedID
Association: gene-PubMedID associations by PubMedID of publication reporting gene signature
Measurement: association by data aggregation

Genes (1702):
MRPL49, TUBA1A, FBLN1, CBLB, BDNF, RABGAP1, ACSM2B, FZD1, RUFY3, GAPVD1, GTPBP2, CRYBB2P1, GPN1, NAP1L1, GALNT10, PPIP5K1, FNTA, CENPU, SAT1, CKAP4, STK24, PSD3, RIPK4, SSBP2, HPD,
IGF2, NUCKS1, NQO1, CHPF, AGPAT4, ALPI, SIRPA, PDZK1, FEZ1, NUDT4, LITAF, PYCR1, DDX27, NUPR1, JUND, GNPTAB, HCLS1, NRAS, APEH, AMOTL2, CARHSP1, PCCB, NDUFA3, NTSR2, SOD2,
ARG2, UAP1, CALM1, LIMA1, CAAP1, OLA1, MGMT, SLC41A3, SLC67A2, LIF, DYSF, KCNS1, KCNIP1, AGER, ATP5F1B, POGK, MRPS7, TMEM43, NIT1, NSF, ABCC4, MRC2, GPC1, DPP4, KLHL21,
LARS2, TPR, SORT1, ANXA2, FXN, GLB1, CAMSAP1, COL6A3, FKBP1B, SORD, H4C12, RGPD2, GSS, EFCAB13, SHISAL1, MYH7, CRYZ, HSPB8, COMMD4, AASDHPPT, RBBP8, GABBR1, AKR1B1, GRIN1, DSG2,
CDC25B, B3GALT2, CLDN3, DOP1B, FRMD4B, SERPINA1, TES, HAVCR1, NPR3, MOAP1, COL5A2, PFDN1, UBB, GNG11, RAD17, CKS1B, ZNF195, RHOD, LRP1, MYO6, IL1R1, TPD52, LMOD1, MSRB1, SNORD35A,
PRDX6, QSOX1, DALRD3, KXD1, UTP14C, RBFOX2, GPHN, WSCD1, SDC2, HSP90B1, TOB1, RASGRP1, UBAP2, SERPINB7, BCL2, NDUFS3, CXCL1, DLG1, RBM10, MYO9A, BAG5, CRABP2, FLOT1, EFNA1, SQOR,
SLC2A3, TMEM87A, ATP5PB, SNORA64, CCT7, FLOT2, LBP, INA, CPZ, SELENOW, FUCA1, TRIM36, C1R, NOL7, MXRA8, GALNT6, COL18A1, LAPTM4B, MYCBP2, VAMP8, ENC1, TLR2, SLC25A5, ACTR8, NHERF1,
NDUFV2, PHACTR2, CISH, ACSM3, STIP1, PRKD1, PPP1CB, TMX4, NIBAN1, ACADVL, SCYL3, GARS1, MUC5AC, GLULP4, KLF9, SUPT4H1, SPTBN1, DLST, NDUFB5, RGS20, MTF2, CYLD, CISD1, ACE, TMEM109,
KLF2, CNPY2, PLEK2, GPER1, BDKRB2, CLTB, VGLL3, CD302, GUCY1A1, ECI2, ATP2B4, ITGB5, CEP164, C1QBP, GOLPH3, PRDM14, CLSTN2, IL6ST, PIK3CB, MAP4K4, BASP1, MR1, PHF3, TMF1, ADAM10,
CDCP1, CFLAR, RNF5P1, CAPZB, PSMD1, KRT34, COL4A2, ID2, LAMC2, COL16A1, RYR3, COL5A3, TCF7L2, SMAD6, KCNK3, TAP1, ZBTB20, FKBP4, PAICS, PRRX1, EPHA2, NAGA, FSTL1, MPRIP, MRPS12,
EPHB2, PKIA, RFTN1, HBEGF, UQCRFS1, CDK19, BDH2, SLC35F2, TPM1, CTNND1, ZNF24, PSMD4, CALD1, EFCAB14, PSME2, ZNF668, LEPROT, RNF187, TPM2, PGM1, SLIT2, SPINT2, RASSF4, FBLN5, MITF,
DLEU1, NREP, RHOF, PRKCZ, FABP5P11, TP53BP2, NDN, APP, TIMP1, USP2, WDR7, MRPL40, ARMCX6, SLC2A9, CAT, NDRG4, KBTBD11, NPAS1, MDFIC, FBXO7, CDKN1C, HK2, GABARAPL1, CYP1B1, BID,
TMEM243, NFIX, MRPL33, FOSL1, SLC7A1, ST3GAL5, CUEDC2, ENPEP, ATP9A, RIPK2, CRYL1, HGS, CDK2AP1, TNFRSF1A, GOLGA8B, TMEM47, PTGDS, SLC7A6, LHFPL6, PFKFB3, LRRC8D, CAVIN3, IQGAP1, PACSIN2, GAS6,
ACVR2A, BACE1, ZNF281, KLHDC2, PAPPA2, ECM2, NR2F2, MMD, UBE2H, TTC19, UGT2B28, RBCK1, CADM1, C1orf116, PPP2CB, PMP22, NEDD4L, ABHD2, P3H4, DTL, FARP1, ABCC10, WSB1, PPM1H, TMEM51,
UQCR10, CDC14B, FGD6, TMEM204, TNFAIP2, SEL1L, ADGRG1, PLCB4, COL14A1, DERA, CRELD2, HMGCL, DHX9, TEAD3, CALU, TSPAN6, ABCA8, PEX11B, PROCR, CLEC11A, ADORA2B, PLS1, PDLIM5, UROD, COX5A,
MLF1, WDR41, FOXC1, GALNT1, GNG7, SLC6A8, NECAP2, MICB, KCNE4, TSPAN13, MAFB, AKR1C3, FBXL7, HAS2, EFHD2, TTC3, KCNK1, HS1BP3, SFRP4, RAP2C, TERF2IP, YBX3, FRS2, TSPO, GLUL,
HOXD4, CD40, COMP, SMAD9, SGCB, NCOA2, CDV3, SEC63, TRAM2, C4B, CDH6, XPC, JAM3, VEGFC, MYRF, TMED5, AKAP12, AFF1, PSMC2, DCTD, SERPINB2, PLXNA1, LRBA, ANXA5, TRAM1,
TNIK, TRAPPC8, GSTK1, PTPRM, EPB41L3, PHB2, CLTA, LPAR1, NUAK2, TCEA1, SECISBP2L, BGN, H2AZ1, THY1, BAMBI, RPS6KA1, DHRS7, DPP3, APLP1, M6PR, NID2, PCMTD2, ZNF185, FDX1, SDAD1,
TRIOBP, AP2B1, KPNA2, CTSS, ATP5F1D, CTDSP2, NRIP1, ISOC1, FAH, TKT, MAN2A1, DENR, MIPEP, PPP1CA, SNORA67, ZMYND8, TSC22D3, ALDH6A1, PSAT1, CYFIP1, NFASC, SLC25A22, MARCHF5, OLFML3, COX7A1,
DHTKD1, TTC31, SEC13, EXTL2, NRIP3, FBLN2, ATP4B, TMBIM6, TRIM16L, UBE2Z, CHI3L1, COMT, WHR1B, LAMB3, TSEN34, ARL4C, SATB2, SLC2A10, FGF6, STOM, TCIM, EIF3D, PGLS, EFEMP1, PPP2R3A,
SGCD, SIKE1, MAP1B, LDHAL6B, LIPG, LAMA2, TMEM132A, VWA5A, HSD11B2, LASP1, GJA1, PPP1R1A, TNFRSF11B, MFN2, LCN2, QARS, PLEK, PRKCI, COL8A1, NFATC4, RRAD, NT5E, BHMT, SPSB1, CHPT1,
AGL, NUP107, TMEM123, COX6B1, C3, RAB31, VAT1, IRX5, HIP1R, NAT8, PHLDA1, KL, RECK, HPS1, GDI2, PURA, MTDH, BEX4, OTUB2, ZSCAN18, ZNF91, SLC12A8, QPRT, INSIG1, AUH,
CARS1, ATP5F1A, RAP1GAP, ZFP36L2, CHRNA4, ATP1B1, EGLN1, PTPRG, TBC1D9, PSME1, MAZ, PSMB10, BEX3, GATD3, RAB29, FZD5, ISLR, PPP6C, SPTLC2, MFAP2, ATP6V1B2, RREB1, ELL2, MT1E, STK10,
TMEM50A, TBC1D19, SLC12A7, FHL1, GGT1, PER2, SOX9, CMKLR2, TPGS2, CHMP2A, HSP90AB1, SPTAN1, SOX4, MXRA5, PLEKHO1, GLT8D1, PTPN3, AXL, RPS6KA2, LMNA, ALDH18A1, MAP1A, EHHADH, TNFSF13, PTGES,
CPM, NEFL, KCTD12, PRKCSH, MFAP4, IL32, USP1, SMAD3, SRPX, ITGBL1, PDAP1, EFEMP2, NIPSNAP1, PTGER2, GSDME, PDZK1IP1, TRPV2, RRBP1, DOCK10, RAD1, MAD1L1, B4GALT1, PRKD2, FNBP1, SPP1,
LPCAT1, JPT1, DIPK1A, COX7C, TNFRSF21, PTPN11, TRIB1, PGBD5, TLE4, IFITM2, PDHA1, SLC39A8, SEL1L3, DNAJC9, CDHR1, ATP6V1F, PRMT1, GPX3, COQ9, BCL2L1, BICC1, KRTAP1-1, DZIP1, RAD21, EPS8,
PPP2R5C, ASNS, TENT5A, ANGPTL2, CDK13, TGFB2, ADAM17, PSAP, PDE1C, KCTD14, IGF2BP3, BET1, ATP1A1, LARP4B, CYB561, DTWD1, GLG1, DUSP5, ETF1, IGF1R, TSLIG2, COL3A1, OSMR, MACROH2A1, SDR39U1,
ITPR1, PDCD2, PODXL, POLR2E, MTAP, GALE, ERAP1, ARHGAP29, LSP1, ACAN, RTL8C, ITGA5, PSMC1, HNF1B, ACY1, PARP12, TANC2, FGFR3, SEH1L, TM4SF1, FNBP1L, TOMM7, MCM3AP, LEPR, H3-3A,
ABAT, RAB6B, BCKDK, MAL, OCEL1, MT1F, FST, TOM1L1, APBA2, PPP1R9A, DKK3, RABEPK, DAZAP2, TCIRG1, DUSP10, TMCO6, MT2A, IK, ABR, RBM47, RBL1, MIR1825, FAS, UGT1A1, IDE,
CD248, SOWAHC, CALHM2, MT1G, FGB, PEX19, PLEKHA5, ACP6, SEC24D, UCHL1, CELSR2, ELF3, SRPK1, COX5B, TIPARP, CYB5R3, KDM5A, AHCYL1, NLRP1, COL1A2, ENTPD1, RTRAF, AMIGO2, AK2, ADAMTS3,
MRPS27, EIF2S2, JAG1, ITGA7, DYRK1A, ACO2, EHBP1, GRB14, SUCLG1, GALNT7, SINHCAF, ALDH1A1, SSH1, KDM5B, AIFM1, LAMB2, IER3, TIMP3, COX4I1, WNT7A, MCCC2, UBAP1, CLIP1, MAPK1IP1L, RRM1,
NDUFA10, SNAI2, GPR107, NID1, MMP7, PDLIM4, HTRA1, GSTM1, NDUFAB1, DHCR24, SHTN1, EIF3C, EPCAM, WWC1, KRT19, DDX21, DDX1, CCT4, HDAC9, GCNT3, AP1G2, HNRNPH3, ARVCF, CYRIA, LHFPL2,
EZR, ENO1, OS9, PLCB1, DCN, IFI27, GLUD1, SDC1, MOXD1, MYL9, PLAAT4, UGCG, C1S, AIPL1, MAPT, KIF3C, SHMT2, AKIRIN1, SSR1, HNRNPC, OGT, SRP72, HIGD2A, NOTCH2, MID1,
ATP5MJ, SDHC, RECQL, WNT7B, IFITM1, ECHS1, ACLY, NCAPG, RPS14, TAGLN, MARS1, PRRC2B, COL8A2, PPA2, FILIP1L, SGPP1, SLC25A6, FXR1, COL5A1, NDUFA8, EIF3A, CSNK2A1, TRMU, MT1H, CENPI,
CD47, PAX2, ELN, ILK, GNB1, DSE, CTSC, REPS2, AREL1, TFPI, FAM13A, CCL2, MARCHF7, VDR, TNC, MORC4, MTSS1, HNRNPF, C1orf50, TANK, CDH11, FKBP1A, CD99, COL4A5, PALLD,
FAM162A, SAA1, ATP5MC1, EIF4G2, SLC1A5, FADD, NBPF3, SIX1, CCND1, ZCCHC24, WASF3, TAGLN3, PCK2, PCOLCE, RACK1, MICAL2, NR1D1, AUTS2, FH, NUDT3, EIF1, LCP1, EGFR, PDGFB, IFITM3,
CFB, NR3C1, ACTB, GATA6, RALGPS1, MAGED4, ANK1, SLC16A7, PTPN1, OPN3, ENG, RFXANK, PIEZO2, FLNB, ITGB6, HSPA1B, SLIT3, C6orf62, HMGA2, LPAR6, DNASE2, SART3, DCHS1, CLN5, METTL13,
MAX, TPBG, ACTG1, COPG1, DDR1, RNASE4, LCMT1, PRUNE1, SNED1, TENM4, ARPC1B, PRKCQ, ATP5MC3, PLK4, CORO2B, DCTPP1, MAP2K3, PTPN12, PLAAT3, PLEKHH3, MMP19, FBN1, ICA1, DGLUCY, PCDHGC5,
ST6GAL1, BIN1, AQP1, RETSAT, CAP2, NUCB2, CEBPG, ADGRL2, GSN, ATG4B, IGF2R, GALNT2, PLTP, COL6A2, TARS1, SCNN1A, DNASE1, UGT8, FXYD6, CCN2, TSPAN1, JAK1, ATP2A2, HAS1, FZD7,
UGDH, CLCN3, BDH1, EHBP1L1, IRF6, PTX3, SERPINA5, CPD, DCBLD2, MT1X, SLC3A1, ERMP1, ID4, OGDHL, PAX8, PHTF2, CAMK2N1, METRN, RIN3, NAV3, ABCB1, FGF7, NAMPTP1, CSRP1, PTPN6,
ZNF264, ADGRE5, RUNX1, EHD4, CLDN4, BAG3, SEC31A, ST13, ITSN1, PLEC, ACTC1, ARHGDIA, TWIST1, SYNE2, NCOA4, MELK, LAP3, DIXDC1, LOX, FN1, RAD51AP1, PMAIP1, PPP3CB, FTSJ1, PPIF,
MINPP1, LTBP1, CHST3, EMX2, F11R, RNLS, AHR, CRLF1, ANKMY2, RNH1, LDHB, GPNMB, KHK, NEK7, SIDT2, CD24P4, KCNMA1, CYBA, WWTR1, DPH2, CXCL2, RAB3GAP1, PI4K2A, MATN2, MRPL16,
SUCLG2, DACT1, SARS1, PXDN, PLA2G5, GNPDA1, B4GALT4, COL1A1, FXYD2, GALNT11, ARHGEF12, CAMK2G, PRDX2, CA2, UPK3BL1, LAMB1, PTTG1IP, CXCL12, SNORA20, FAM149A, EIF4EBP2, ANXA4, CFD, MEIS2, CSTF2,
TACSTD2, CAPRIN1, HSPA13, NR1H4, RAB23, FERMT2, FGF2, PPP2R1B, THSD4, WARS1, DDAH2, ICMT, SUMO3, SIRT7, PICALM, TXLNA, TP53TG1, GLIPR1, FHOD3, ATF3, NUAK1, HRAS, HSP90AA1, ABLIM1, NOVA2,
SLC8A1, CCT3, SH3BGRL3, SYNE1, PPP1R12A, HAPLN1, PEX6, MGAT4B, MMP2, GPRC5A, CTSK, FAM111A, PARVA, HNRNPA3P1, MYO1B, PDE4DIP, ZMIZ2, TJP1, C1QTNF3, EPS8L2, TLE1, RPS9, DEPTOR, RBPMS, SOS1,
HDAC11, LARP7, PTPRD, JPT2, NTM, DDX18, ATF4, TSC1, SULF1, PPARD, CHIC2, WNT5B, CRTAP, SERPINH1, SLC1A4, SDC4, UBE2D2, PLPP1, RHOQ, TRHDE, MALT1, C1orf54, COPZ2, IPO5, CRTC3,
CLIC4, MRPS16, PLOD1, TOR1B, SRSF2, PPP1R3C, GPX1P1, SHROOM2, PKD1P1, SPARC, TPK1, PSMB8, METTL3, AP2S1, RAF1, SMPDL3A, ADRB3, ATF5, TAPBP, DNPH1, CCNG1, KLC1, IGFBP3, RPN1, ZNHIT6,
ATP8B2, TUSC3, GTF2I, GSR, GSTP1, PLK2, PLOD3, IARS1, HSPA12A, CAPG, LUC7L3, CD44, SRGN, ABCF2, HADH, EPRS1, DECR1, GUK1, NFYB, GABARAPL3, PPAT, L1CAM, MRPL4, TGFBRAP1, ALDOA,
DAPK3, PTPN2, B4GALT5, PXDC1, BSG, TFPI2, CD2AP, ZBED2, PDGFRA, NDEL1, ARHGEF40, DDAH1, LAMA3, MGST2, GMPPA, MEST, NNMT, MLYCD, MLPH, MRPL3, IFT46, ADIRF, SLC37A4, RANBP9, NDUFA6,
CX3CL1, PLSCR1, PARP4P2, CDH16, ISYNA1, STT3A, PDE10A, PPIC, NPC1, CYFIP2, NAA60, RNF128, EHD1, SMC3, EIF3K, CPT1A, KCNJ15, PSMB3, CLCC1, ASAP3, FAM89B, USP25, MCAT, KRT16, PRR16,
ATP2B1, SIPA1L1, SCG5, TCF3, SIM2, RBM5, LAMA5, GJB3, DUSP7, UBR7, CERS2, HTR2C, RASL11B, CSPG4, CD74, ZYX, DNAJC2, JCAD, GLUD2, DKK1, GAS1, NDUFB4, RCN3, CSTA, NRCAM,
TP53I11, KDELR3, GCH1, AGFG1, SRD5A1, LRRC40, INS-IGF2, HEG1, RRAS2, ENPP1, AGRN, MGAT1, MYO1D, IP6K2, PPM1B, RCAN1, PML, SLC23A3, YWHAZ, CD81, ITGA8, PSMB7, DDIT3, EIF4A3, MTHFD2,
CXADR, TMED3, GALNT14, GLS, FKBP14, AKAP1, ARMCX2, EMP1, PAPSS1, STK38L, SOCS5, STAG1, KCND3, CYB5A, XPNPEP1, NTRK2, MRPS14, XAF1, RCN1, COPA, ANXA3, HSPG2, LYPLA1, MAOA, BRINP1,
FTLP3, ELF1, IGFBP2, IL10RB, MARCKS, FAM114A1, CDK2AP2, NEU1, SERPINE2, CKAP2, DENND2A, CSE1L, PCSK5, BLTP2, GLDC, OSBPL7, TARBP1, STS, VCAN, PGRMC1, TNFAIP1, NDUFS7, MBP, RPS16, PREB,
RAB5IF, ITGA6, OAZ3, ATP5IF1, PTK2, CAP1, PKM, ACVR1B, ARHGAP8, SFN, ADARB1, PMS2P9, CCN3, DAB2, PIEZO1, SLC35D2, IL6, POSTN, CSF2, G3BP2, ACSL1, TEX261, CTR9, MAST4, MACF1,
ZWILCH, UGT1A9, MPC2, RBKS, MYH10, AK4P3, WDR77, HSPB1, FMR1, NKIRAS2, BABAM2, IFT20, STK3, LRPPRC, HAX1, LYPLA2, LRRFIP1, LTB, DDR2, SASH1, PCBD1, ESRRG, HARS2, SLCO4A1, PPME1,
CYC1, USP33, RNASET2, SVIL, PTPRF, GADD45B, SLC2A8, PRMT2, MAST2, EIF4B, TSPAN12, MAP4, CFHR1, PLAU, PVR, MRGBP, PKD1, S100PBP, MGAT5, NONO, ELOVL1, WBP4, LY96, RCN2, TF,
TFB1M, IGFBP4, JADE1, TTLL1, SLC4A4, MFAP5, SELENOP, ARPC1A, ATP5F1C, SRP19, FLII, VIM, C11orf24, RETREG1, CYREN, PPIB, ENPP2, SKAP2, CEMIP, PRPF6, COL4A3, FOLR1, FKBP5, HOXD1, GREM1,
USP11, TNPO1, ATP13A3, EMILIN1, CDC42EP1, CTSH, CARD10, MTARC2, PEA15, TMEM14B, CAST, ECHDC3, USP10, MED28, IGFBP6, SYNGR2, MDH1, P3H2, S1PR5, PENK, PLXND1, PGM3, COL6A1, DAPK1, PSMB4,
CXCL8, PHACTR1, CCNC, CIB1, CASP6, STX3, TRAPPC3, NPAS2, GUCY1B1, TRIM14, GGCX, CSDE1, AKAP13, MCFD2, UNC5B, ZFP36L1, ATP1B3, NNT, ITM2B, HERC2P9, ITSN2, KCNJ16, AKR7A2, NUDT9, PRRC2C,
FANCF, GCSH, SMPD1, PLPP3, SLC25A46, MRPL35, MRPS28, STXBP2, DNAAF4, GGA1, H3-3B, PSIP1, FAM13B, NCBP2, RGS4, RBM12, ARFGEF1, SRSF3, PHF14, FASTKD1, TNFSF10, PROM1, GPR161, SLC13A3, TBL1X,
ATP6V0E2, SDHA, UBE2L6, EIF2S3, IL13RA1, DNAJC12, RALGDS, LAMC1, INHBA, EYA2, RABGAP1L, PRMT5, PSMB2, KDELR2, NDUFA2, UQCRH, NDUFAF3, NBN, HDAC1, KRT14, OXSM, SPR, ARPP19, KLF4, NFKBIA,
SRM, AVPI1, THSD1, ADAM12, ACTA2, VPS45, HOXB6, TIAM1, IGSF3, SUSD4, MIA2, ADCY7, TRIM38, SDC3, KIF25-AS1, PIGB, GREM2, HIP1, RBBP6, ABCA2, NEK11, HADHA, LAMA4, KRT8, AHI1,
HRH1, SLC6A6, CDC42EP3, NPR1, LTBP3, ACTN1, PRSS8, PDHX, PSMA2, NOTCH3, DNM1, PDGFRB, PLPBP, MT1P3, SEC23B, TNIP1, IFI16, SLC7A7, PISD, IL1R2, HOXA1, FAP, PAN2, SLC7A11, RHOC,
STK32B, SH3BP4, PRSS23, GGTLC1, IPO7, PLS3, UBXN4, PARD3, SMC4, MPC1, NHP2, SASH3, NDST1, BEAN1, GPRC5C, CHAC1, NPEPPS, FGF5, SAR1A, SGPL1, LTBP2, YBX1, TNFRSF10B, AK1, RAB11A,
STAMBP, DNAJB4, VDAC2, MEOX2, ADD3, RRAGD, SLC22A5, BARD1, TGOLN2, IMPDH1, BAZ1A, SPOP, RALB, ARPC5, BCAS2, RAB38, KPNA1, KPNA3, GULP1, SLC35H1, DSTN, CCND2, AP1M2, SLC38A2, DUSP3,
PHGDH, NEBL, CTAGE8, PPFIA1, GNG5, TMSB15B, NFKB1, PDE4B, CCDC51, SRI, ESRRA, MAD2L1BP, LY6E, CFI, RPL14, ZNF423, TMSB4X, COX7A2, CRIP2, UBE2I, MZT2A, CNDP2, TJP2, TRAF5, TSR3,
ROCK2, OLFML2B, PRRX2, HSDL2, SEPTIN11, PPP1R15A, ICAM2, MTCL1, POP5, APOE, NDUFS2, PDE8A, NFAT5, MNX1, ZFPM2, SZRD1, SQSTM1, ABTB2, LIMS2, VDAC1, TTC1, U2AF1, THBS2, ERH, TOR1AIP1,
MBNL1, BTG1

Gene list: 19843711-TableS2
Study: PMID:19843711
Link: http://genesigdb.org/genesigdb/signaturedetail.jsp?signatureId=19843711-TableS2
